Gene list: PMC3102637-1471-2105-12-99-S2.XLSX-11 Sigpathways In AA P 0 001-Unnamed 20 TEAD1
Species: Homo sapiens
Database: Enrichr library Rummagene transcription factors
Study: PMC3102637
Set type: gene sets mined from supplementary tables of open-access papers
Resource: https://rummagene.com/

Genes (11):
- CHRNA4 (cholinergic receptor nicotinic alpha 4 subunit)
- CACNG5 (calcium voltage-gated channel auxiliary subunit gamma 5)
- GRIN2C (glutamate ionotropic receptor NMDA type subunit 2C)
- CPA3 (carboxypeptidase A3)
- DCC (DCC netrin 1 receptor)
- ADORA2B (adenosine A2b receptor)
- GNAZ (G protein subunit alpha z)
- GAST (gastrin)
- GALNT10 (polypeptide N-acetylgalactosaminyltransferase 10)
- COL5A2 (collagen type V alpha 2 chain)
- ADCY9 (adenylate cyclase 9)
